Organism: Homo sapiens
Source: ChEA3 tissue library, ovary
Content: genes co-expressed with the factor in samples of this tissue

Co-expressed genes (300):
AC098831.4, MOS, SLITRK2, OXCT2P1, H4C12, RP11-136C24.3, SKA1, NKAIN3, CTD-2533K21.3, MTND3P4, LMNTD2, RP11-99E15.3, TMC6, NXT1P1, SLC9A3P1, RP11-735A19.2, SOX14, PGAM5P1, ALG1L3P, SPHAR, PCMTD1P2, NKX2-2, BMF, ACHE, RFPL2,
ZNF317P1, RP11-206P5.2, PRAMEF12, UGT1A7, PCMTD1P1, CGREF1, NONOP2, SAPCD2P3, CDH8, RP11-560G2.2, DMRTC2, FOXN3P1, CASP16P, RP11-278L15.6, SAA3P, DPRXP4, HOXD12, LRFN5, DCP1B, AC096582.9, CPAMD8, PIF1, CYP2T3P, ZMYND15, THRA,
RAMP3, MGAT4C, TSPAN17, TAC4, POM121L1P, RP11-989E6.1, RPLP0P2, USP36, CRACD, COLEC12, BTF3P10, RP11-342M1.7, POM121L3P, IFT70A, SPATA2P1, HOMER2P2, LIN28AP1, MSANTD1, OR6B3, WHAMMP2, FBRSL1, CD226, FCAR, C4orf17, RP11-30B1.1,
RP11-54D18.4, PDX1, PCDHGC5, RP11-113D19.9, KRTAP5-3, RP11-409K15.1, CNDP1, PCNAP3, NR2E1, BSCL2, TGIF2LY, RP11-159H10.4, ABC12-47964100C23.1, TGM7, OR7E109P, SMC1A, CD5, RPL7AP23, OR11G2, RP11-397G5.2, RP11-347H15.5, JUND, LRFN2, LDHAL6FP, MPRIPP1,
AKAP6, ATP6AP1L, OR13D2P, RP11-548K12.1, TMEM185AP1, RP11-8H2.1, RP11-419C19.1, RASGEF1B, OR51B8P, AC008522.1, GABRA1, ACKR2, RP11-153M7.3, RPL31P60, HSP90AA4P, CICP19, CACNG8, ZIC3, DRC8, NPBWR1, CISH, KRTAP21-4P, LRRC34P1, VPS26BP1, RP11-671E7.1,
RP11-986E7.2, LIPT1P1, CLIP1, RP11-249L12.1, MTCO3P31, SYNDIG1L, C3orf85, CEACAMP6, STARP1, RP11-1415C14.4, CCDC42, AK2P2, GUSB, EEF1A1P25, HSPBAP1, RP11-184I16.3, PRSS41, IMMTP1, VAX1, ODR4, PTGES3L, GAPDHP15, SRP72P2, GNAQP1, THUMPD1P1,
RP1-224A6.8, IMP3P2, RP11-332L8.1, RP11-106E7.1, IQSEC1, RPL23AP74, RP3-468K18.7, AC006195.2, MESTP3, RP11-622C24.1, HLA-J, SF3A3P1, RPL7P52, SSX2B, DBF4P1, ANKMY1, EIF4BP6, PCDHB19P, RP11-126O22.9, CD72, CTC-281F24.3, LIPE, GSTM3P2, RP1-168P16.3, TXLNB,
RP11-556O9.4, NMRK1, RP11-62C3.8, UCKL1, ELL2P1, UPF3AP2, HNRNPCP1, RPEP3, AL590235.1, CTB-20D2.1, C19orf84, ELMO2, EIF4BP3, SMARCB1, ALDH7A1P1, DNM1P47, PPP1R13L, BMP4, ZNF732, RUSC1, PPFIA4, KDM2A, PAICSP5, UNC5A, RP11-524L6.2,
RP11-311D14.1, ZNF521, BRI3BPP1, RP11-155G15.3, VDAC1P1, SOX5, RP11-274B21.1, FAM227A, PCDH11X, UQCRC1, PTTG3P, DNAI1, AC005033.6, ZC3H10, BTBD9, KRT17P6, RP11-606M12.1, KRT8P34, OLA1P3, RP11-546B8.6, TBL1Y, RP11-420K14.6, PRSS29P, PROB1, LL0XNC01-221F2.2,
KIAA1614, GPR149, AC083875.2, ZNF774, RP11-578F21.4, GRAPL, GLCCI1, RS1, HSD11B1L, RPS6KA5, FAM193A, DNAJC24, AKAP3, SH2B1, GPR155, KRTAP8-1, CATSPER4, MILR1, AL023875.1, OR2L1P, HOATZ, PLXDC1, CTA-963H5.5, APOA4, UTP14C,
FAM25EP, H3C9P, RP11-401E5.2, NDUFAF3, AC109829.2, SPATA32, PTP4A2, MEFV, MRPL40, EFL1P2, ACVRL1, PMFBP1, RASSF6, MIGA1, PITPNM2, GAPDHP49, AL138479.3, RP11-134E15.2, RTP2, C10orf71, TNIP3, TUBBP2, BRAF, CYCSP45, CTD-3105H18.14,
ALDH8A1, PEX16, RBBP4P2, NLGN4Y, ADAD2, NRBF2P2, RP11-548B3.3, H3P4, RGMA, RP11-216M21.1, RP11-195E2.1, RP3-406C18.1, RP11-6F2.3, RP11-454P7.3, SAMD12, GLUD1P3, CCDC28A, FAM185A, FKRP, ENTR1P2, RPL7P49, PDZPH1P, BCAM, KCTD16, TRBV12-3

Transcription factor: ZNF675 (zinc finger protein 675)
